HHEX (hematopoietically expressed homeobox)
Homo sapiens, ChEA3 tissue library, pancreas

Content: genes co-expressed with the factor in samples of this tissue

Co-expressed genes (300):
MACROH2A2, AC090774.2, RCN2, MLLT11, CCDC160, CD24, CTD-2579N5.4, RP1-57E3.1, H1-1, RP13-644M16.3, SPATA8, AC074290.1, SQSTM1P1, ABCC6P1, RP11-265D20.1, AMHR2, MYF6, OR2W1, RPL37P15, TRBV25OR9-2, CTD-2037K23.1, NMTRQ-TTG12-1, GPC3, RP11-68D16.1, MTND1P28,
RP11-790I12.3, EGFL6, OR9K1P, AP000648.6, COX6CP11, ELOBP3, RNASEH1P1, TSPAN6, SULT1E1, RP11-403D15.1, RP11-708H21.1, MTND5P20, CALM1P1, MTND5P5, H3P26, AC099799.1, MFAP2, TMEM98, RP11-11A5.1, RP11-350D17.3, AC023449.2, KATNBL1P2, CT45A8, TEAD2, RP11-69L16.6,
RP11-85L21.5, RP11-90P16.1, SPMIP5, RP11-224O19.5, CDX2, SLC25A1P1, RP3-363L9.1, RP11-393K19.1, MTND6P2, CTSLP1, PRDX2P1, MRPS36P4, MTND6P9, ZC4H2, CLDN6, QPRT, AC009133.22, FRAT1, RP11-317B17.3, XAGE1A, RP1-161N10.1, RP11-386I14.2, TRBV24OR9-2, AMBP, PEBP1P3,
SHD, RNASEH1P2, BAMBI, RP4-743O11.1, SVOPL, GAL3ST3, AC013268.4, ARSL, PAPSS1, RP11-313H3.1, RP5-1115A15.2, BCRP6, NDUFB2P1, UGT3A2, PABPC1P5, CASP6, RHOU, RANBP3L, TCEAL9, F2, RP11-108M11.3, HMGN1, RP11-122L4.2, KRAS, LDHB,
PON2, HNRNPA1, HEBP1, TBCAP2, LL22NC03-30E12.10, GPR160, LYPD6B, VN1R81P, SAMM50P1, SINHCAF, CKB, NREP, PCBP2, GUCA1A, RBM7, THAP5P1, DIPK2A, HNRNPLL, COL26A1, LAPTM4B, PITX2, RP11-373N24.2, RASSF9, SLC39A2, TLX3,
MTCO3P20, MCRIP2P1, OTX2, WDR82P2, APOA1, HABP2, GYG2, RP11-736N17.9, FRAT2, EPHA6, H2AC10P, PCDHGB4, CTA-331F8.1, MARCKSL1, COQ10BP2, SULT1C4, ID2, KARS1P2, ART5, VTN, CAVIN4, ST6GALNAC3, KHDRBS2, CBX2, TLE1,
LYPD6, GLYATL2, SRSF10P1, AGTR1, HDAC2, MEX3A, ISX, ANXA13, RPL7L1P11, MSANTD3-TMEFF1, UBE2V1P2, CSRP2, MRPL40P1, PRSS35, ADH5, KEL, CYREN, KDM6A, AKAP7, IDH2, ACSS3, ITLN2, FAM187B2P, CXADR, BEX3,
RP11-585F1.8, VN1R48P, CNN3, RP4-620E11.4, PACC1, ACAA2, GPR143, SEPTIN14P12, GCA, IDH1, SNCAIP, RGS2, AP004289.1, ANKDD1B, FOXA1, GATA6, GSTA8P, SYTL5, RP11-1148O4.1, L1TD1, MTNR1A, AC009303.3, PDE9A, TMSB15A, LIN28B,
GLYATL1, ADGRG7, ID3, RP11-167P22.4, SLN, CDH2, PCDHB2, RP11-746M1.2, AC005189.6, PUDP, STK26, CASK, A4GNT, MYCL, TGIF2, SRSF9, MAGED1, WFIKKN1, MTND2P17, SSC4D, AC002553.4, ZNF232, CCDC8, PRICKLE1, RWDD3,
SEMA6A, RNF34, MTND2P21, ARID3B, IGF2BP1, LHFPL3, UGT3A1, NTRK2, FLRT3, RBBP4, CPXM1, CENPV, AC012501.3, CGA, EPCAM, CYP4X1, HMGCS2, RP11-801G16.2, C1orf185, SBK1, TMEM35A, STRADB, LAMA1, TAF9P3, APOE,
RP11-529G21.3, DUSP13B, TRPC4, TAS2R12P, UPK3A, ZNF670, EFNA4, NIPSNAP1, TMEM200B, CD276, RP1-138B7.4, MEST, CDH6, RP11-23J9.6, FMO4, BDH2, NHERF1, SLC44A3, PCDHA2, AC104131.1, RP11-804F13.2, FMO6P, AC006994.1, TESK2, IVNS1ABP,
GRB14, RAB4A, COL4A6, DCPH1, ELAVL1, MINPP1, NXPH2, DNAAF2, PAQR8, FBLN1, AL662852.1, AL929561.1, BX248413.1, CR388407.1, CR547123.1, CR933783.1, MTND6P24, KLHDC8B, LSM3P5, ASGR2, FNDC8, SNRPCP6, CKAP4, RP11-144C15.2, RP11-312J18.7
